Organism: Homo sapiens
Source: Alliance of Genome Resources disease annotations
Evidence codes: IAGP association of genotype and phenotype; IDA direct assay; IEA electronic annotation; IEP expression pattern; IMP mutant phenotype

Associated genes (430):
- MRTFA: marker via orthology, IEA based on Mrtfa (Rno)
- KLK6: implicated, IAGP PMID:12074831; IAGP PMID:12480753
- HNRNPA1 (heterogeneous nuclear ribonucleoprotein A1): marker, IEP PMID:22628224
- ADAM17: implicated, IAGP PMID:29988083 | marker via orthology, IEA based on Adam17 (Rno)
- GSTM3: marker, IEP PMID:15621212 | implicated, IAGP PMID:18423940
- HTRA2 (HtrA serine peptidase 2): marker, IEP PMID:21163861
- PPP3R1: implicated, IAGP PMID:23727081
- ACHE: implicated, IMP PMID:16581404
- OPA1: marker, IEP PMID:19605646
- CD40LG: marker, IEP PMID:11755016
- ALDH2: implicated, IAGP PMID:15126281
- BCL2L2: marker via orthology, IEA based on Bcl2l2 (Rno) | marker, IEP PMID:15147516
- DRD2: marker, IEP PMID:11087905
- EGR1: marker, IEP PMID:21489990
- TIMP2 (TIMP metallopeptidase inhibitor 2): marker, IEP PMID:12614934
- GSK3A: implicated via orthology, IEA based on sgg (Dme)
- RCOR3 (REST corepressor 3): implicated via orthology, IEA based on spr-1 (Cel)
- MT1F: marker via orthology, IEA based on Mt2 (Rno)
- CIB1: marker via orthology, IEA based on Cib1 (Rno)
- APOC1 (apolipoprotein C1): implicated, IAGP PMID:11825674
- MAPK14: marker via orthology, IEA based on Mapk14 (Rno)
- NBN: marker, IEP PMID:15337312
- HMGCR: implicated, IMP PMID:17724290
- ELK1: marker, IEP PMID:20126313
- BARHL1: marker, IEP PMID:28956815
- APLP1: implicated via orthology, IEA based on Appl (Dme), apl-1 (Cel)
- EPHA4: marker, IEP PMID:19542617
- GRIN1: marker, IEP PMID:24156266
- TTR: implicated, IDA PMID:16552785
- MAP2: implicated via orthology, IEA based on Map2 (Rno)
- TNFRSF1B: marker, IEP PMID:21978728; IEP PMID:20110607
- CDK5R1: marker, IEP PMID:28578378 | implicated, IAGP PMID:19154537
- PGC: implicated via orthology, IEA based on Bace (Dme)
- CASP6: marker, IEP PMID:12633148
- TNF: implicated, IAGP PMID:16516271; IAGP PMID:12962917; IAGP PMID:16908746; 1 more | marker, IEP PMID:9772027; IEP PMID:18992723
- MFN2: marker via orthology, IEA based on Mfn2 (Rno) | marker, IEP PMID:19605646
- ATP5F1A: marker via orthology, IEA based on Atp5f1a (Rno)
- PICALM: implicated via orthology, IEA based on lap (Dme)
- SERPINE2: implicated, IDA PMID:2813392
- SOX6: implicated via orthology, IEA based on Sox102F (Dme)
- CASP2: marker, IEP PMID:12633148
- PPARGC1A: marker, IEP PMID:19273754 | implicated via orthology, IEA based on Ppargc1a (Rno)
- PEBP1: marker, IEP PMID:11853019; IEP PMID:10210891; IEP PMID:7770119
- HBA2: marker via orthology, IEA based on Hba-a1 (Rno)
- IREB2: implicated, IAGP PMID:16914832
- CDC42 (cell division cycle 42): marker, IEP PMID:10817927
- HSD3B2: marker, IEP PMID:18180323
- HADHA: marker, IEP PMID:25260493
- CALML5: marker, IEP PMID:11470324
- GAPDHS: implicated, IAGP PMID:15507493
- CYP46A1: implicated, IAGP PMID:12232784
- LRP8: implicated, IAGP PMID:12399018
- SLC8A3: marker, IEP PMID:21382638
- CASP5: marker, IEP PMID:12633148
- CHRNA7: marker, IEP PMID:15465084
- MBL2: implicated, IAGP PMID:23348713 | marker, IEP PMID:9631454
- APC: marker, IEP PMID:11547943
- FOXO3: marker, IEP PMID:23585551; IEP PMID:23153928
- DYNC1H1: marker, IEP PMID:9402150
- TLR4: implicated, IAGP PMID:16157451
- TMED10: marker, IEP PMID:18652896
- DNAJA4: implicated via orthology, IEA based on YDJ1 (Sce)
- CRH (corticotropin releasing hormone): marker, IEP PMID:7477348
- SLC2A1: marker, IEP PMID:8179300
- IL6ST: marker, IEP PMID:10095017
- BECN1: marker, IEP PMID:18497889
- ABAT: implicated, IDA PMID:1627256
- MAOB (monoamine oxidase B): implicated, IDA PMID:1627256
- APBB1: implicated, IAGP PMID:12727304; IAGP PMID:9799084 | marker, IEP PMID:10723070
- PON3: implicated, IAGP PMID:16319130
- PLCD1: marker, IEP PMID:8534418
- TBP: marker, IEP PMID:15193429
- DRD4: marker, IEP PMID:17182012
- GRIN2A (glutamate ionotropic receptor NMDA type subunit 2A): marker, IEP PMID:24156266
- CLOCK: implicated, IAGP PMID:23912676; IAGP PMID:23357097; IAGP PMID:23781009
- SOX5: implicated via orthology, IEA based on Sox102F (Dme)
- SELP: marker, IEP PMID:21484243
- KCND3: implicated via orthology, IEA based on Shal (Dme)
- PIN1: implicated via orthology, IEA based on Pin1 (Mmu)
- CSNK1E: marker, IEP PMID:10514399 | implicated via orthology, IEA based on HRR25 (Sce)
- TPTEP2-CSNK1E: implicated via orthology, IEA based on HRR25 (Sce)
- ADAM9: marker via orthology, IEA based on Adam9 (Rno)
- PON1 (paraoxonase 1): implicated, IAGP PMID:16319130
- MIR212: marker, IEP PMID:23585551
- CASP3: marker via orthology, IEA based on Casp3 (Rno) | marker, IEP PMID:10319819; IEP PMID:12633148
- MT2A: marker via orthology, IEA based on Mt2 (Rno)
- UQCRC1: marker, IEP PMID:11130185 | implicated, IDA PMID:26943237
- HNRNPA2B1: marker, IEP PMID:22628224
- ECE1: implicated, IAGP PMID:15340356
- IL7: marker, IEP PMID:22571981
- MT1H: marker via orthology, IEA based on Mt2 (Rno)
- SIRT1: implicated via orthology, IEA based on SIR2 (Sce)
- IRS1 (insulin receptor substrate 1): marker via orthology, IEA based on Irs1 (Rno) | implicated, IAGP PMID:24589556 | marker, IEP PMID:22476197; IEP PMID:18479783
- IL3: marker, IEP PMID:17934472; IEP PMID:18769539
- C2: implicated, IAGP PMID:22300950
- SOD2: implicated, IDA PMID:16369462 | implicated via orthology, IEA based on SOD2 (Sce)
- IL2 (interleukin 2): implicated, IDA PMID:8915041 | marker, IEP PMID:8586980
- PIK3R1: implicated, IAGP PMID:12185156
- EIF2AK2: implicated, IDA PMID:15567511
- E2F1: marker, IEP PMID:11939591
- PON2: implicated, IAGP PMID:11803456; IAGP PMID:16319130
- PGA3: implicated via orthology, IEA based on Bace (Dme)
- MAPK8: marker, IEP PMID:11208906
- ACE: implicated via orthology, IEA based on Ace (Rno)
- AGT: marker, IEP PMID:21297254
- MT1E: marker via orthology, IEA based on Mt2 (Rno)
- MIR132: marker, IEP PMID:23585551
- LRP1: implicated via orthology, IEA based on Lrp1 (Mmu) | implicated, IAGP PMID:9635959 | marker via orthology, IEA based on Lrp1 (Rno)
- ADAM10: marker via orthology, IEA based on Adam10 (Rno)
- ANXA5: marker, IEP PMID:20648654
- GLUL: marker, IEP PMID:1361232 | implicated, IDA PMID:12160938
- SERPINF1: marker, IEP PMID:28320113 | implicated via orthology, IEA based on Serpinf1 (Rno)
- MT3: implicated, IDA PMID:19619132 | marker, IEP PMID:10595827; IEP PMID:1464312
- EIF2S1: implicated, IDA PMID:16691116 | marker, IEP PMID:16954686
- CAPN1: marker, IEP PMID:8622780; IEP PMID:11231011
- IGF2: marker, IEP PMID:24685003 | marker via orthology, IEA based on Igf2 (Rno)
- SIRT3: marker, IEP PMID:23139766
- TUBA1C: implicated via orthology, IEA based on TUB3 (Sce)
- ATP7A: marker via orthology, IEA based on Atp7a (Rno)
- HSD17B10: marker, IEP PMID:9338779
- EPOR: marker, IEP PMID:17483696
- PPP1R9B: marker, IEP PMID:23764848
- INS-IGF2 (INS-IGF2 readthrough): marker via orthology, IEA based on Ins1 (Rno)
- PPARG: implicated, IAGP PMID:17440948
- TUBA3C: implicated via orthology, IEA based on TUB3 (Sce)
- NOTCH1 (notch receptor 1): implicated via orthology, IEA based on lin-12 (Cel)
- NTF3: implicated, IAGP PMID:9502217
- GAPDH: implicated, IAGP PMID:15507493; IAGP PMID:18340469; IDA PMID:17387692; 1 more | marker, IEP PMID:28087189 | implicated via orthology, IEA based on Gapdh (Rno)
- ATP5MG: marker, IEP PMID:28474567
- IL6: implicated via orthology, IEA based on Il6 (Rno)
- GSTP1: implicated, IAGP PMID:17911365; IAGP PMID:24584466; IAGP PMID:15805147
- THBD: marker, IEP PMID:15760641
- SOD1: marker, IEP PMID:22072713 | marker via orthology, IEA based on Sod1 (Rno)
- APBA2: implicated via orthology, IEA based on Apba2 (Mmu)
- AQP4: marker, IEP PMID:21107133
- PSEN2 (presenilin 2): implicated, IAGP PMID:10976645; IAGP PMID:9246481 | implicated via orthology, IEA based on Psn (Dme), sel-12 (Cel)
- CEBPA: marker, IEP PMID:14769913
- BACE1: implicated, IAGP PMID:12824768 | marker via orthology, IEA based on Bace1 (Rno)
- BACE2: marker, IEP PMID:22074738 | implicated, IAGP PMID:16023140
- SLC25A4: marker, IEP PMID:21958963
- GSTO1: implicated, IAGP PMID:20818931; IAGP PMID:14570706
- PDGFB: marker, IEP PMID:22279551
- MAPK9 (mitogen-activated protein kinase 9): marker, IEP PMID:11208906
- APOE: marker, IEP PMID:22020632 | implicated, IAGP PMID:10027549; IAGP PMID:20574532 | marker via orthology, IEA based on Apoe (Rno)
- HSF1 (heat shock transcription factor 1): marker via orthology, IEA based on Hsf1 (Rno)
- NRP1: marker, IEP PMID:34745215
- KCND1 (potassium voltage-gated channel subfamily D member 1): implicated via orthology, IEA based on Shal (Dme)
- TUBA3E: implicated via orthology, IEA based on TUB3 (Sce)
- PNMT: implicated, IAGP PMID:11378842
- TUBA3D: implicated via orthology, IEA based on TUB3 (Sce)
- APOA1: implicated, IMP PMID:20847045 | marker, IEP PMID:19863188
- ICAM1: implicated, IAGP PMID:12498973
- NCF2 (neutrophil cytosolic factor 2): implicated, IDA PMID:10873554
- NUDT1: marker, IEP PMID:21538080
- SNRNP70: marker, IEP PMID:24023061
- SNCA: implicated, IMP PMID:11572944 | marker, IEP PMID:18577885
- HMOX1: marker, IEP PMID:7778849
- CAV1: implicated via orthology, IEA based on Cav1 (Mmu)
- CSNK1A1: marker, IEP PMID:10514399 | implicated via orthology, IEA based on HRR25 (Sce)
- SOX13: implicated via orthology, IEA based on Sox102F (Dme)
- GSR: marker via orthology, IEA based on Gsr (Rno) | marker, IEP PMID:17721818; IEP PMID:10096042
- CHAT: implicated, IAGP PMID:12401548 | marker via orthology, IEA based on Chat (Rno)
- HSPA9: marker, IEP PMID:17050040
- MT1B: marker via orthology, IEA based on Mt2 (Rno)
- SNCB: marker, IEP PMID:11578596
- CTNNB1: marker, IEP PMID:15781969 | marker via orthology, IEA based on Ctnnb1 (Rno)
- PSEN1: implicated via orthology, IEA based on Psen1 (Mmu), Psn (Dme), psen1 (Dre), sel-12 (Cel) | implicated, IAGP PMID:7596406; IMP PMID:29641600
- CCR1: marker, IEP PMID:14595653
- PHACTR2: marker, IEP PMID:20590401
- IGFBP2: marker, IEP PMID:18479783
- TUBA4A: implicated via orthology, IEA based on TUB3 (Sce)
- ADIPOQ: marker, IEP PMID:22213409; IEP PMID:20727007
- GSS: implicated, IDA PMID:15693022
- HSPD1 (heat shock protein family D (Hsp60) member 1): implicated via orthology, IEA based on Hspd1 (Rno) | marker, IEP PMID:22753410
- AGTR1 (angiotensin II receptor type 1): marker, IEP PMID:8666063 | implicated, IMP PMID:21929736
- IKBKB: marker via orthology, IEA based on Ikbkb (Rno)
- TAP2 (transporter 2, ATP binding cassette subfamily B member): implicated, IAGP PMID:16595160
- PARP1: implicated, IAGP PMID:17290104; IAGP PMID:20486200
- LIPC: implicated, IAGP PMID:17175070
- FAS (Fas cell surface death receptor): implicated, IAGP PMID:11129341 | marker, IEP PMID:12742739
- XRN1: implicated, IAGP PMID:22984654
- LEP: implicated via orthology, IEA based on Lep (Rno) | marker, IEP PMID:9755363
- WT1: implicated, IDA PMID:12914969
- MAPK10: marker, IEP PMID:11208906
- CD36 (CD36 molecule (CD36 blood group)): marker, IEP PMID:16563568
- NEFL: marker, IEP PMID:29391125; IEP PMID:29368621
- GDNF (glial cell derived neurotrophic factor): marker, IEP PMID:22081608
- HSP90AA1: marker, IEP PMID:23948885
- MT-ND1: marker, IEP PMID:15075441
- KCNMA1: implicated, IAGP PMID:21480501
- CCL5 (C-C motif chemokine ligand 5): marker, IEP PMID:18440671
- IDE: implicated via orthology, IEA based on Ide (Rno) | marker, IEP PMID:28164769; IEP PMID:26963025
- NTRK1: implicated, IAGP PMID:18780967 | marker, IEP PMID:21397006
- MT1A: marker via orthology, IEA based on Mt2 (Rno)
- RCOR2: implicated via orthology, IEA based on spr-1 (Cel)
- HADHB: marker, IEP PMID:11430884
- KCNC4 (potassium voltage-gated channel subfamily C member 4): marker, IEP PMID:15485486
- MME (membrane metalloendopeptidase): implicated, IAGP PMID:28294061; IAGP PMID:15860464; IAGP PMID:17928142; 3 more | implicated via orthology, IEA based on Mme (Mmu) | marker via orthology, IEA based on Mme (Rno)
- NDUFA6: marker, IEP PMID:26943237
- HTR2A: implicated via orthology, IEA based on Htr2a (Rno)
- IL10: implicated, IAGP PMID:14746878
- NDUFA5: marker, IEP PMID:19760337
- SORL1: implicated, IDA PMID:15313836
- PTPN5: marker, IEP PMID:20427654
- AIF1: marker, IEP PMID:16340083
- FYN: marker, IEP PMID:15708437 | implicated, IAGP PMID:14999081
- BDNF (brain derived neurotrophic factor): implicated, IAGP PMID:23215636; IAGP PMID:18780967 | implicated via orthology, IEA based on Bdnf (Rno) | marker, IEP PMID:12654514
- FGFR1: marker, IEP PMID:9748519
- SLC8A1: marker, IEP PMID:21382638
- TM2D1: implicated via orthology, IEA based on bisc (Dme)
- ATR: marker, IEP PMID:23861893
- SPINT1: marker, IEP PMID:9743567
- DLST: implicated, IAGP PMID:10227647
- CDK5: marker via orthology, IEA based on Cdk5 (Rno) | implicated, IAGP PMID:15917097
- GSTT1: implicated, IAGP PMID:10215103; IAGP PMID:17911365
- NPY: marker, IEP PMID:8592643 | marker via orthology, IEA based on Npy (Rno)
- LDLR: implicated, IAGP PMID:17239995; IAGP PMID:15585340; IAGP PMID:15689450
- TOMM40L: implicated via orthology, IEA based on Tom40 (Dme)
- HSPB1: marker via orthology, IEA based on Hspb1 (Rno)
- GLUD1: marker, IEP PMID:16341942; IEP PMID:16298240
- GSTO2: implicated, IAGP PMID:14570706
- ANG: marker, IEP PMID:22449478
- LRPAP1: implicated, IAGP PMID:11425005
- IL1A: marker, IEP PMID:9775393 | implicated, IAGP PMID:11402127; IAGP PMID:10716257
- TUBAL3: implicated via orthology, IEA based on TUB3 (Sce)
- ESR2: marker, IEP PMID:15082146 | implicated, IAGP PMID:17132983; IAGP PMID:15944651
- CAPN2: marker, IEP PMID:9654354
- DNM1: marker via orthology, IEA based on Dnm1 (Rno) | marker, IEP PMID:20847448
- SNCG: marker, IEP PMID:18577885
- NOS3: marker, IEP PMID:12384247 | implicated, IMP PMID:17413318; IAGP PMID:10514107
- EPO: implicated, IDA PMID:23813967; IDA PMID:22004348
- CFTR: marker, IEP PMID:14757935
- ADRB3: implicated, IAGP PMID:17440948
- APOD: marker, IEP PMID:9751198
- BCL2: marker, IEP PMID:9507158 | marker via orthology, IEA based on Bcl2 (Rno)
- STOX1: marker, IEP PMID:20110611
- IGF1: marker, IEP PMID:24301648; IEP PMID:24054991 | implicated, IAGP PMID:23089282; IDA PMID:10399774
- PAWR: marker, IEP PMID:9701251
- CSNK1D: marker, IEP PMID:10814741; IEP PMID:10514399 | implicated via orthology, IEA based on HRR25 (Sce)
- DLG4 (discs large MAGUK scaffold protein 4): marker, IEP PMID:24156266
- NGB: marker via orthology, IEA based on Ngb (Rno)
- IL4: implicated, IAGP PMID:20213229
- TUBA1A (tubulin alpha 1a): implicated via orthology, IEA based on TUB3 (Sce)
- IRS2: marker, IEP PMID:18479783
- IGF1R: marker, IEP PMID:18479783 | marker via orthology, IEA based on Igf1r (Rno)
- BCL2L1: marker, IEP PMID:9507158
- IL1B: implicated, IAGP PMID:24022074; IAGP PMID:26937653; IMP PMID:24874542; 1 more | marker via orthology, IEA based on Il1b (Rno) | marker, IEP PMID:16600299
- HTR6: implicated, IAGP PMID:10624811
- CDK7: marker, IEP PMID:11124424
- HIVEP2: implicated via orthology, IEA based on sma-9 (Cel)
- NAPB: marker, IEP PMID:11244216
- NOTCH3: implicated via orthology, IEA based on lin-12 (Cel)
- PLAU (plasminogen activator, urokinase): marker, IEP PMID:21790972 | implicated via orthology, IEA based on Plau (Mmu) | implicated, IAGP PMID:18076107
- UCHL1: implicated, IDA PMID:14722078
- IL6R: marker, IEP PMID:12664314 | implicated, IAGP PMID:20197062
- C3: implicated, IAGP PMID:22300950
- IGFBP3 (insulin like growth factor binding protein 3): marker, IEP PMID:23473966 | implicated, IDA PMID:10399774
- ITPR1: marker, IEP PMID:8819138
- NOTCH4: implicated via orthology, IEA based on lin-12 (Cel)
- MRE11: marker, IEP PMID:15337312
- A2M: implicated, IAGP PMID:14675603; IAGP PMID:12966032; IAGP PMID:9697696; 1 more
- MT-ND4: marker, IEP PMID:10447460
- BAIAP2: marker, IEP PMID:23537733
- DNM1L: marker, IEP PMID:19605646
- DRD3: marker, IEP PMID:17182012
- CASP8: marker via orthology, IEA based on Casp8 (Rno) | marker, IEP PMID:16772874; IEP PMID:12633148
- HIF1A: marker, IEP PMID:16627934
- PCK1: implicated, IAGP PMID:20574532; IAGP PMID:17440948
- COX7C: marker, IEP PMID:28474567
- S100B: implicated, IMP PMID:19705461 | marker via orthology, IEA based on S100b (Rno) | marker, IEP PMID:20105309
- BRIP1: marker, IEP PMID:25391381
- AKR7A2: marker, IEP PMID:11597610
- CALM1: marker, IEP PMID:11470324
- TUBA1B: implicated via orthology, IEA based on TUB3 (Sce)
- DBN1: marker, IEP PMID:8838578; IEP PMID:18338803
- EEF2: marker, IEP PMID:1331687
- NRG1: implicated via orthology, IEA based on Nrg1 (Rno) | marker, IEP PMID:12528817; IEP PMID:29914798; IEP PMID:29295823
- RCAN1: implicated, IDA PMID:11483593
- PPARA: implicated, IAGP PMID:12938026
- ATP5F1D: marker, IEP PMID:28474567
- CSNK1A1L: implicated via orthology, IEA based on HRR25 (Sce)
- PSMC5: implicated via orthology, IEA based on RPT6 (Sce)
- APOA4: implicated, IAGP PMID:9272683; IAGP PMID:16013913
- EPHX1 (epoxide hydrolase 1): marker, IEP PMID:16630050
- NOS2 (nitric oxide synthase 2): implicated via orthology, IEA based on Nos2 (Rno) | marker, IEP PMID:12384247
- REG1A: marker, IEP PMID:2394826
- BAK1: marker, IEP PMID:9507158
- TSC2: marker, IEP PMID:16341938
- BACE1-AS: marker, IEP PMID:29316899
- PLCB1 (phospholipase C beta 1): marker, IEP PMID:8534418 | implicated via orthology, IEA based on Plcb1 (Mmu)
- NGFR: implicated, IAGP PMID:18780967 | marker via orthology, IEA based on Ngfr (Rno) | marker, IEP PMID:8215963; IEP PMID:10683291; IEP PMID:2557638
- HSD17B3: marker, IEP PMID:18180323
- GRN: implicated, IAGP PMID:18565828; IAGP PMID:19016491; IAGP PMID:20197700; 1 more
- L1CAM: marker, IEP PMID:16298234
- NEFM: implicated, IDA PMID:17687114
- EGF: marker, IEP PMID:21875409
- PPP2R2B: implicated, IAGP PMID:21029765
- CTSD: implicated, IAGP PMID:11304834 | marker, IEP PMID:15907478
- NRGN (neurogranin): marker, IEP PMID:9329454
- VIM: marker, IEP PMID:19728994
- AKAP5: marker, IEP PMID:10460255
- NGF: marker via orthology, IEA based on Ngf (Rno)
- CCNG1: marker, IEP PMID:12214116
- PGA5: implicated via orthology, IEA based on Bace (Dme)
- TM2D3: implicated via orthology, IEA based on amx (Dme)
- BPTF: marker, IEP PMID:9792236
- GSK3B: implicated via orthology, IEA based on Gsk3b (Rno), sgg (Dme) | implicated, IAGP PMID:19154537; IAGP PMID:24101602
- CEBPB: marker, IEP PMID:12391607
- TARDBP: marker, IEP PMID:21376022
- SNAP91: implicated via orthology, IEA based on lap (Dme) | marker, IEP PMID:20847448
- SYP: marker, IEP PMID:20847448 | marker via orthology, IEA based on Syp (Rno)
- NOS1: marker, IEP PMID:12384247; IEP PMID:10964481 | implicated, IAGP PMID:21098972; IAGP PMID:17418914
- LPA: marker, IEP PMID:15211075
- MT1X: marker via orthology, IEA based on Mt2 (Rno)
- CCR5: marker, IEP PMID:9665462 | implicated via orthology, IEA based on Ccr5 (Rno)
- NOTCH2: implicated via orthology, IEA based on lin-12 (Cel)
- AGER: marker, IEP PMID:8751438 | implicated, IDA PMID:22415896 | implicated via orthology, IEA based on Ager (Rno)
- PCSK1N (proprotein convertase subtilisin/kexin type 1 inhibitor): marker, IEP PMID:14746899
- FABP3: marker, IEP PMID:15068254
- MAPT: marker, IEP PMID:8226987; IEP PMID:29368621 | implicated, IMP PMID:19252918; IMP PMID:11520987; IAGP PMID:23116876; 1 more | implicated via orthology, IEA based on Mapt (Mmu), Mapt (Rno)
- FGF1: marker, IEP PMID:20079650
- APBB2: implicated, IAGP PMID:15714520
- VEGFA: implicated, IAGP PMID:15732116
- ABCA1: implicated, IAGP PMID:15024730
- SNRPA: marker, IEP PMID:24023061
- NDUFB8: marker, IEP PMID:14570706
- HBA1: marker via orthology, IEA based on Hba-a1 (Rno)
- CASP9 (caspase 9): marker, IEP PMID:12633148 | marker via orthology, IEA based on Casp9 (Rno)
- HSPA1B: implicated, IAGP PMID:12967056
- C1QB: marker, IEP PMID:1362796
- DNAJA2: implicated via orthology, IEA based on YDJ1 (Sce)
- EP300: marker, IEP PMID:23585551
- TFAM: implicated, IAGP PMID:17537576; IAGP PMID:21799244
- C5AR1 (complement C5a receptor 1): marker, IEP PMID:12759460
- MMP2: marker, IEP PMID:21875409
- NECTIN2: implicated, IAGP PMID:22159054
- HRAS: marker, IEP PMID:10661494
- SLC1A2: marker via orthology, IEA based on Slc1a2 (Rno)
- DRD1: marker, IEP PMID:17182012
- MCM2: implicated, IDA PMID:19946466
- CAST: marker, IEP PMID:19020018
- CST3: marker, IEP PMID:15907478; IEP PMID:18824671
- BCHE: implicated, IAGP PMID:22012848 | marker, IEP PMID:16973370
- NCAM1: marker via orthology, IEA based on Ncam1 (Rno)
- PTGS2: marker, IEP PMID:9740394; IEP PMID:8892355 | implicated via orthology, IEA based on Ptgs2 (Rno)
- TOMM40: implicated via orthology, IEA based on Tom40 (Dme)
- GCG: implicated, IDA PMID:23035082
- MAPK1: marker, IEP PMID:24334724
- ACADVL: marker, IEP PMID:25260493
- FIS1: marker, IEP PMID:19605646
- IL33: implicated via orthology, IEA based on Il33 (Mmu)
- SLC8A2: marker, IEP PMID:21382638
- ADAM2: marker, IEP PMID:10686596
- SLC2A3: marker, IEP PMID:8179300
- NCSTN: implicated, IAGP PMID:19840113; IMP PMID:23595812; IDA PMID:22404891; 2 more | implicated via orthology, IEA based on Nct (Dme)
- MDM4: marker, IEP PMID:23861893
- TM2D2: implicated via orthology, IEA based on amrt (Dme)
- PTGS1: marker, IEP PMID:10560656 | implicated via orthology, IEA based on Ptgs1 (Rno)
- KCND2: implicated via orthology, IEA based on Shal (Dme)
- NDUFB3: marker, IEP PMID:28474567
- EEF2K: marker, IEP PMID:16098202
- AOC3: marker, IEP PMID:17393059
- DRD5: marker, IEP PMID:17182012
- CASP7: marker, IEP PMID:12633148 | implicated, IAGP PMID:26621834
- KLC1: implicated, IAGP PMID:15364413; IAGP PMID:19911314
- GRIN2B: marker, IEP PMID:24156266 | implicated, IAGP PMID:18983893; IAGP PMID:24292895
- BAX: marker, IEP PMID:8990132 | marker via orthology, IEA based on Bax (Rno)
- CASP1: marker, IEP PMID:12633148
- ERCC2: marker, IEP PMID:9714461
- FXYD6: marker, IEP PMID:19760337
- LPL: implicated, IAGP PMID:15331147; IAGP PMID:10206232; IAGP PMID:16013913; 1 more | marker, IEP PMID:24004859
- APP: marker via orthology, IEA based on App (Rno) | implicated via orthology, IEA based on App (Mmu), App (Rno), Appl (Dme), apl-1 (Cel) | implicated, IAGP PMID:16369530; IAGP PMID:15201367; IMP PMID:11520987; 2 more | marker, IEP PMID:1677459; IEP PMID:11526104; IEP PMID:15907478
- PGA4: implicated via orthology, IEA based on Bace (Dme)
- CTSE: implicated via orthology, IEA based on Bace (Dme)
- ATP5PO: marker, IEP PMID:30266287
- APLP2: implicated via orthology, IEA based on Aplp2 (Rno), Appl (Dme), apl-1 (Cel)
- NAE1: marker, IEP PMID:14557245
- TNFRSF1A (TNF receptor superfamily member 1A): marker, IEP PMID:21978728; IEP PMID:20110607
- NFE2L2: implicated, IMP PMID:19805328; IAGP PMID:20064547 | marker via orthology, IEA based on Nfe2l2 (Rno)
- NTRK2: implicated, IAGP PMID:18780967 | marker via orthology, IEA based on Ntrk2 (Rno)
- MFN1: marker, IEP PMID:19605646
- GUCY1B1: marker, IEP PMID:15571982
- ANK2: implicated via orthology, IEA based on Ank2 (Dme)
- ATM (ATM serine/threonine kinase): marker, IEP PMID:23861893
- ADRA1A: implicated, IAGP PMID:114750
- PITRM1: implicated via orthology, IEA based on CYM1 (Sce)
- PRKCB: marker, IEP PMID:8534418
- UCP1: marker, IEP PMID:24498895
- PLCG1: marker, IEP PMID:8534418
- RELN: marker, IEP PMID:12645087; IEP PMID:20025970
- CHRNA4: marker, IEP PMID:15465084
- INS: marker via orthology, IEA based on Ins1 (Rno), Ins2 (Rno)
- PAK1: marker, IEP PMID:18347024
- ERCC3: marker, IEP PMID:9714461
- ESR1: implicated, IAGP PMID:10558867
- ALOX15: marker, IEP PMID:15111312
- HFE: implicated, IAGP PMID:15060098
- PCMT1: marker, IEP PMID:8736634
- FADD: marker, IEP PMID:16085017
- CLU: marker, IEP PMID:9560017
- MAOA: implicated, IDA PMID:1627256
- HLA-DRB1: implicated, IMP PMID:21473952
- HSPA1A: implicated, IAGP PMID:15832029
- CTSS: marker, IEP PMID:7717452
- CASP12: marker via orthology, IEA based on Casp12 (Rno)
- ENO1: implicated, IDA PMID:17387692
- RCOR1: implicated via orthology, IEA based on spr-1 (Cel)
- STAT3 (signal transducer and activator of transcription 3): implicated, IDA PMID:18813209
- MT1L: marker via orthology, IEA based on Mt2 (Rno)
- EEF1A2: marker, IEP PMID:8750861
- MT-ND2: implicated, IAGP PMID:1370613
- HTR1A: marker, IEP PMID:20508993
- BAD: marker, IEP PMID:9507158
- HIVEP1: implicated via orthology, IEA based on sma-9 (Cel)
- NDUFS3: marker, IEP PMID:28242297
- ASS1: marker, IEP PMID:11556547
- AIFM1 (apoptosis inducing factor mitochondria associated 1): marker, IEP PMID:22536549
- VLDLR: implicated, IAGP PMID:7550352
- TPH1: implicated, IAGP PMID:15182943
- ATF2 (activating transcription factor 2): marker, IEP PMID:9138733; IEP PMID:15878807
- CYP19A1: implicated, IAGP PMID:16882736 | marker, IEP PMID:18180323
- MMP9: marker, IEP PMID:17697439
- CYP51A1: implicated via orthology, IEA based on ERG11 (Sce)
- INSR: marker via orthology, IEA based on Insr (Rno) | marker, IEP PMID:18479783
- DNAJA1: implicated via orthology, IEA based on YDJ1 (Sce)
- SELL (selectin L): marker, IEP PMID:21484243
- NDUFA2: marker, IEP PMID:28474567
- GNAS (GNAS complex locus): marker, IEP PMID:8012802
- PRKN (parkin RBR E3 ubiquitin protein ligase): marker, IEP PMID:19716418
- CAMK2A: marker, IEP PMID:15621017

Shown not to apply (26):
- LDLR : not implicated, IAGP PMID:16378661; IAGP PMID:16741934
- GSTO1 : not implicated, IAGP PMID:15917099
- IL1A : not implicated, IAGP PMID:19158434
- LRP8 : not implicated, IAGP PMID:20208369
- TNFRSF1A : not marker, IEP PMID:17267158
- PPARG : not implicated, IAGP PMID:18573313
- APOE : not implicated, IAGP PMID:18057979
- MME : not implicated, IAGP PMID:22493749; IAGP PMID:21537452; IAGP PMID:12527400; 2 more
- GRIN2B : not implicated, IAGP PMID:24292895; IAGP PMID:18303265; IAGP PMID:18983893
- TNF : not implicated, IAGP PMID:18834925; IAGP PMID:15468911
- APOA4 : not implicated, IAGP PMID:10559562
- PLAU : not implicated, IAGP PMID:19889475
- PPARA : not implicated, IAGP PMID:17850927
- IL1B : not implicated, IAGP PMID:20413850; IAGP PMID:18830724
- MT-ND2 : not implicated, IAGP PMID:1352971
- GSTO2 : not implicated, IAGP PMID:15917099
- MAPT : not implicated, IAGP PMID:19308965
- A2M : not implicated, IAGP PMID:10936700; IAGP PMID:10319853; IAGP PMID:12966032
- IL6R : not implicated, IAGP PMID:20197062
- APBB1 : not implicated, IAGP PMID:11099823
- NGFR : not implicated, IAGP PMID:22236693
- LPL : not implicated, IAGP PMID:27897113; IAGP PMID:12133567
- LIPC : not implicated, IAGP PMID:17175070
- NOS1 : not implicated, IAGP PMID:17418914
- NCSTN : not implicated, IAGP PMID:15157994; IAGP PMID:19394408; IAGP PMID:14642438; 1 more
- BDNF : not implicated, IAGP PMID:16627933; IAGP PMID:16565926

Further genes annotated to more specific terms (7):
- ABCA7 (ATP binding cassette subfamily A member 7)
- KIF5C (kinesin family member 5C)
- KLC2 (kinesin light chain 2)
- KLC3 (kinesin light chain 3)
- KLC4 (kinesin light chain 4)
- MPO (myeloperoxidase)
- TREM2 (triggering receptor expressed on myeloid cells 2)

Disease: Alzheimer's disease
A tauopathy that is characterized by memory lapses, confusion, emotional instability and progressive loss of mental ability and results in progressive memory loss, impaired thinking, disorientation, and changes in personality and mood starting and leads in advanced cases to a profound decline in cognitive and physical functioning and is marked histologically by the degeneration of brain neurons especially in the cerebral cortex and by the presence of neurofibrillary tangles and plaques containing beta-amyloid.
Identifier: DOID:10652
Synonyms: acute confusional senile dementia; AD; Alzheimer dementia (AD); Alzheimer disease; Alzheimer Sclerosis; Alzheimers dementia
Parent terms: is a dementia; is a tauopathy
Child terms with annotated genes: Alzheimer's disease 1 (9); Alzheimer's disease 2 (1); Alzheimer's disease 4 (1); Alzheimer's disease 3 (4); Alzheimer's disease 17 (1); Alzheimer's disease 18 (1); Alzheimer's disease 9 (1)
